Organism: Homo sapiens
Source: miRecords validated targets

Validated targets (1):
- CREB3L3 (cAMP responsive element binding protein 3 like 3): PMID 18952845

microRNA: P-2
